Organism: Drosophila melanogaster
Source: FlyBase gene groups

Members (3):
- ttm2 (tiny tim 2)
- ttm3 (tiny tim 3)
- ttm50 (tiny tim 50)

Gene group: Tim50 presequence receptor subunits (TIM50F)
Identifier: FBgg0001913
Parent terms: subgroup of Tim23 translocase of inner mitochondrial membrane complex subunits (TIMM23)
